spindle
Xenopus tropicalis, Gene Ontology annotations

The array of microtubules and associated molecules that forms between opposite poles of a eukaryotic cell during mitosis or meiosis and serves to move the duplicated chromosomes apart.

Identifier: GO:0005819
Parent terms: is a intracellular membraneless organelle; part of microtubule cytoskeleton
Child terms with annotated genes: spindle pole (79); aster (1); spindle microtubule (20); spindle midzone (16); mitotic spindle (43); meiotic spindle (4)
Aspect: cellular component
Evidence codes: IBA biological aspect of ancestor; IEA electronic annotation; ISS sequence or structural similarity

Genes annotated directly (8):
- katnal1 (katanin p60 subunit A-like 1): located in, IEA | is active in, IBA
- spice1 (spindle and centriole associated protein 1): located in, IEA | is active in, IBA
- mzt2b (mitotic spindle organizing protein 2B): located in, ISS; IEA | is active in, IBA
- katna1 (katanin p60 (ATPase containing) subunit A 1): located in, ISS; IEA | is active in, IBA
- mapre1 (microtubule associated protein RP/EB family member 1): colocalizes with, ISS | located in, IEA
- jtb (jumping translocation breakpoint): located in, IEA | colocalizes with, IBA
- spast (spastin): located in, IEA | is active in, IBA
- katnal2 (katanin p60 subunit A-like 2): located in, ISS; IEA | is active in, IBA

Genes annotated directly: located in, IEA (85):
acot13 agbl5 anapc5 arhgef2 arl2bp arl8b atat1 aurka aurkb birc5 birc5l cdc27 cdc6 cdca8 cdca9 cep57 cep57l1 clasp1 crmp1 cyld dctn1 dcun1d5 dido1 eml3 eml4
flcn haspin haus1 haus3 hmmr hspb1 incenp ino80 kbtbd8 kif14 kif14l kif16b kif18a kif18b kif20a kif20b kif23 kif2a klhl21 klhl22 lats2 limk2 LOC100488183 LOC100488859 LOC100489307
LOC105946701 LOC116409706 mad1l1 mapk1 mms19 nde1 ndel1 nme7 nr3c1 nsun2 nudc nusap1 pin4 plk1 rab24 racgap1 rcc2 rps3 sbds septin2 septin4 septin5 septin7 shcbp1 ska1
ska2 ska3 sncg specc1l tbck terf1 tpr tpx2 XB5953084 zw10

Genes annotated directly: located in, ISS; IEA (4):
- afg2b (AFG2 AAA ATPase homolog B)
- fbxo5 (F-box protein 5)
- katnb1 (katanin regulatory subunit B1)
- mad2l2 (mitotic arrest deficient 2 like 2)

Genes annotated directly: is active in, IBA (9):
- ankfn1 (ankyrin repeat and fibronectin type III domain containing 1)
- ankfn1l (ankyrin repeat and fibronectin type III domain containing 1 like)
- cltc (clathrin, heavy chain (Hc))
- hepacam2 (HEPACAM family member 2)
- mzt1 (mitotic spindle organizing protein 1)
- prc1 (protein regulator of cytokinesis 1)
- prc1.2 (protein regulator of cytokinesis 1, gene 2)
- sac3d1 (SAC3 domain containing 1)
- tubg1 (tubulin gamma 1)

Further genes annotated to more specific terms (80):
dync1i1, cep44, aspm, ccdc57, ckap5, nin, sack1d, ankrd53, rmdn3, tubgcp6, kansl3, spout1, rae1, map9, kif15, haus2, cep19, cdc14b, topbp1, ckap2l, nek6, tubgcp5, plk5, ppp2cb, kif11,
tubgcp3, nek7, cep95, nup62, ralbp1, eml1, kash5, cul3, plk2, ddx11, mtcl1, knstrn, nek2, ppp2ca, ttl, efhc1, tubgcp4, cdk5rap2, abraxas2, ttc28, cep128, wdr62, dennd1b, odf2, nedd1,
brcc3, unc119, racgap1.2, tbccd1, mapre2, rmdn2, kif3b, dync2i1, spdl1, rmdn1, plk3, numa1, hnrnpu, birc6, dlgap5, kntc1, espl1, map10, cdc14a, mcrs1, cenpf, haus6, wdr73, mapre3, bccip,
tubgcp2, cspp1, cpeb1, mapkbp1, cep104
